Disease: pericardial effusion
Species: Xenopus laevis
Database: Alliance of Genome Resources disease annotations
Description: A pericardium disease that is characterized by an abnormal accumulation of fluid in the pericardial cavity.
Identifier: DOID:118
Synonyms: chylopericardium; chylopericardiums; pericardial effusions
Parent terms: is a pericardium disease
Evidence codes: IEA electronic annotation

Associated genes (2):
- il10.L (interleukin 10 L homeolog): marker via orthology, IEA based on IL10 (Hsa)
- il10.S (interleukin 10 S homeolog): marker via orthology, IEA based on IL10 (Hsa)
